Organism: Xenopus laevis
Source: Gene Ontology annotations
Aspect: molecular function
Evidence codes: IEA electronic annotation

Genes annotated directly (1):
- fasn.L (fatty acid synthase L homeolog): enables, IEA

GO term: [acyl-carrier-protein] S-acetyltransferase activity
Catalysis of the reaction: acetyl-CoA + [acyl-carrier protein] = CoA + acetyl-[acyl-carrier protein].
Identifier: GO:0004313
Synonyms: [acyl-carrier protein] S-acetyltransferase activity; ACP S-acetyltransferase activity
Parent terms: is a S-acetyltransferase activity
